GOBP_ETHANOL_METABOLIC_PROCESS
Mus musculus, MSigDB 2026.2.Mm, GO biological process

ethanol metabolic process

Exact source: GO:0006067

Members (21):
Acss1, Acss2, Adh1, Adh4, Adh5, Adh7, Aldh1a7, Aldh1b1, Aldh2, Aldh3b1, Aldh3b2, Sult1b1, Sult1e1, Sult2a1, Sult2a2, Sult2a3, Sult2a4, Sult2a5, Sult2a6, Sult2a7, Sult2a8
